Organism: Homo sapiens
Source: Harmonizome dataset InterPro Predicted Protein Domain Annotations
Set type: protein domain
Association: protein-protein domain associations by sequence similarity to domain signatures
Measurement: association by computational motif search

Genes (45):
HTR3E, CHRNA9, CHRNA1, GABRA6, CHRFAM7A, GABRB3, GABRA1, CHRNG, GABRA4, GABRR2, GABRD, GABRB1, CHRNA2, CHRNA6, CHRNB1, CHRNA7, GABRA5, GABRQ, CHRND, GABRE, GABRR3, CHRNA10, CHRNA4, CHRNB3, GLRA2,
GABRA3, CHRNB4, GABRG1, HTR3A, CHRNA3, GLRB, GABRG2, GABRB2, CHRNA5, GABRR1, GABRP, CHRNB2, GLRA1, GABRG3, ZACN, GLRA3, CHRNE, GABRA2, GLRA4, HTR3C

Gene set: Neurotransmitter-gated ion-channel, conserved site
Link: https://www.ebi.ac.uk/interpro/entry/IPR018000
